Organism: Homo sapiens
Source: Harmonizome dataset DISEASES Text-mining Gene-Disease Association Evidence Scores 2025
Set type: disease
Association: gene-disease associations from automated text-mining of biomedical literature
Measurement: association by text-mining

Genes (216):
CD4, CLEC7A, IFNG, TNF, CLEC6A, CD8A, IL12RB1, CARD9, CRP, IL17A, CYP51A1, IFNGR1, STAT1, CSF2, IL6, IL10, HSPD1, ALB, ACE, IL1B, IL2, IL4, DOCK8, GPT, IL1A,
CLEC4E, GATA2, IL17RA, IFNGR2, IL17F, IL22, EMB, PIGW, CD80, NAALAD2, STAT3, ITGB2, IFNA1, SYK, NAALADL2, TYK2, POMC, TLR2, SIDT1, CD40LG, IL17RC, CLEC4D, ATP6V1A, PRTN3, KCNB1,
CSF3, LAMA1, CYP3A4, ERVFRD-1, ERV3-1, IL5, UNC13D, LAMB1, AIRE, CXCL8, STX11, ATP12A, ATP4A, CABP1, GPT2, TGFB1, MYD88, PRF1, ERVW-1, ZNF341, IL13, LAMA2, CCR5, ADA, MPO,
PTH, SH2D1A, ARMS2, TYRP1, ITGAX, ACR, JAK1, TLR9, IL18, FCGR3B, CD40, STXBP2, HLA-DQB1, FCGR3A, RORC, CD209, CD68, F2, CCL2, TLR4, CCR2, CXCL10, F3, FOXP3, CYP2C19,
ITGAM, NAALADL1, HTN3, PTPRC, CD86, CCL4, C3, TLR7, CCL3, CFH, TNFRSF1A, BCL10, RPH3AL, NELFCD, ALOX5, CD52, TNFRSF8, IL23A, HLA-B, LTB4R, RABAC1, CXCL1, HLA-DRB1, MALT1, IFNB1,
SERPIND1, PLG, CTLA4, HSPA4, JAK3, CHIT1, NCF4, IL1R1, LYST, IFNA2, BTK, JAK2, PPIG, CD38, CD28, FCER1G, IRF8, IFNA4, ICAM3, NLRP3, CYBB, ITGAE, STAC3, CD19, IFNA17,
LTF, H2BC21, STAT4, OCM2, SELL, IL2RA, IFNA16, IFNA14, IFNA10, IFNA7, IFNA6, IFNA8, IFNA21, IFNA5, IFNA13, FN1, NOD2, AP3B1, CCL5, SQLE, IL12RB2, IKBKG, CLEC1A, CXCL9, POLR2B,
PTX3, LGALS3, PEX19, ISG15, CLYBL, ALOX5AP, IL23R, STAT5B, CEACAM5, CXCL2, RPAP1, RAG1, CD163, IL1RN, RAG2, SPI1, HSPA14, RAB27A, PGM3, MBL2, CCR6, CCRL2, TRAF3IP2, NCF1, TLR3,
SERPINH1, HP, IL15, MTOR, S100A9, STAT2, FUT4, BPI, AMN1, CD34, LTA, DHODH, CD1A, ICAM1, CYP2C9, H2AC21

Gene list: Histoplasmosis
A primary systemic mycosis that results_in systemic fungal infection, has_material_basis_in Histoplasma capsulatum var capsulatum or has_material_basis_in Histoplasma capsulatum var duboisii, transmitted_by airborne spores and has_symptom nonproductive cough, has_symptom headache, has_symptom loss of appetite and has_symptom muscle pains. (Human Disease Ontology, DOID_1731)
